Organism: Rattus norvegicus
Source: Rat Genome Database disease ontology annotations
Evidence codes: ISO sequence orthology

Genes annotated directly (1):
- Vars2 (valyl-tRNA synthetase 2, mitochondrial): ISO from OMIM; ISO from ClinVar PMID:25741868

Disease: combined oxidative phosphorylation deficiency 20
A combined oxidative phosphorylation deficiency that has material basis in homozygous or compound heterozygous mutation in the VARS2 gene on chromosome 6p21.33.
Identifier: DOID:0111478
Synonyms: COMBINED OXIDATIVE PHOSPHORYLATION DEFECT TYPE 20; COXPD20; VARS2-RELATED CONDITION; VARS2-RELATED DISORDERS
Parent terms: is a autosomal recessive disease; is a combined oxidative phosphorylation deficiency
